PD230086
Homo sapiens, Probes & Drugs

Targets (5):
- KMT2A (lysine methyltransferase 2A): biochemical pActivity 5.3
- RAB9A (RAB9A, member RAS oncogene family): biochemical pActivity 5.75
- MEN1 (menin 1): biochemical pActivity 5.3
- RORC (RAR related orphan receptor C): biochemical pActivity 5.05
- NPC1 (NPC intracellular cholesterol transporter 1): biochemical pActivity 5.8
